# intellectual developmental disorder with autistic features and language delay, with or without seizures

Organism: Homo sapiens
Source: Rat Genome Database disease ontology annotations
Evidence codes: IAGP association of genotype and phenotype

An autosomal dominant intellectual developmental disorder that is characterized by global developmental delay, variable intellectual disability, impaired speech development, and behavioral abnormalities, most commonly on the autism spectrum and that has material basis in heterozygous mutation in the TANC2 gene on chromosome 17q23.

Genes annotated directly (1):
- TANC2 (tetratricopeptide repeat, ankyrin repeat and coiled-coil containing 2): IAGP from ClinVar; IAGP from OMIM; IAGP from ClinVar PMID:25741868; 1 more

Identifier: DOID:0081430
Synonyms: IDDALDS; TANC2-RELATED CONDITION
Parent terms: is a autism spectrum disorder; is a autosomal dominant intellectual developmental disorder; is a epilepsy; is a Language Development Disorders
